Gene list: dorsolateral SC part of the periaqueductal gray
Species: Mus musculus (genes given as human orthologs)
Database: Harmonizome dataset Allen Brain Atlas Adult Mouse Brain Tissue Gene Expression Profiles
Set type: tissue
Association: gene-tissue associations by differential expression of gene across tissues
Measurement: gene expression by in situ hybridization

High expression (324):
TLCD2, SRL, SRPK3, UTS2R, PAWR, WDR73, MPL, CDCA5, SMIM3, CDKL1, TIPARP, DZIP3, GKN2, MARCHF11, CYSLTR2, SPMIP5, NR2F2, FAM89A, CIMAP2, CLDN7, ZSCAN5B, UBE2E1, SFRP4, TRAF4, C8orf76,
PLSCR5, AP1S2, PRSS41, ESRP2, SLX4IP, NPAS1, DDR2, CEP192, TUBAL3, BNC2, PPP3R2, TRIM21, GBP5, GPT2, VAMP4, IL7R, PCDHB16, UQCC6, PCDHGA2, POFUT1, CGAS, NBAS, TAB1, PTH, MTHFS,
CACHD1, GPR87, SLC25A41, ADRA2B, IFNA4, DDX28, NEUROD4, ZNF551, ZIC4, DMBX1, MRPL3, ANGPT4, VN1R4, JADE3, SEMA4D, EIF4EBP2, EFHC1, TMEM154, OTOS, LYPD6B, CALCRL, PCDH18, FAAP24, PKIB, GTPBP8,
CDH24, CA14, TMEM170A, STX18, GTPBP4, FYTTD1, KHDRBS2, TCERG1, PPIL4, PIGL, OR10Q1, GPC5, PPP2R3A, KLHL1, SLFN12L, TTN, CYTH4, DUSP22, ARID1B, GXYLT1, CD83, NAGLU, SETX, RTKN2, PLA2G12A,
CTPS1, CDK15, CXCL2, EBAG9, ITGAL, CCT6A, TINF2, NR2E1, PTGER2, TSSK2, INCA1, TFCP2L1, ALPI, UBQLN2, TMBIM4, EPHB1, PPA2, DNAI2, NDC80, EPHA8, ZBTB7A, C4orf46, CDC7, TRIM66, RNASE1,
AGO3, MYLK4, DGCR2, WRN, DOP1B, HSF4, PRDX4, SLC26A5, RGS17, VWA5B2, CSTF2, PIGH, MASTL, PRIM1, CCDC17, BMS1, RIPK2, WEE1, TECR, MAGEB5, BATF, EPHA2, DISP1, DAND5, COL15A1,
IL23A, CCL28, ZNF692, GABPB1, LYPD4, HPF1, IL33, PTRHD1, PPP1R27, PCID2, RNASE11, ABCB4, DNAJC27, IZUMO1R, DOC2A, TCFL5, INPP5E, CPEB2, SPINK1, HS6ST2, SLC6A18, ACTN2, ZCCHC17, NUP214, SENP8,
ALG10, AXIN1, CORIN, TMEM177, SPRR3, C11orf86, EPHA10, UBL4B, PHYKPL, TBC1D32, MID1, VWC2, FLYWCH1, TRPV6, PSD4, SLC2A2, NOVA1, NEIL2, PCNX4, MED12L, SLC5A12, CR2, HGF, GALNTL5, SACK1D,
PTCHD3, EMC8, IBSP, HEPACAM2, ANKRD61, DPP4, CASP9, MAB21L1, JAG1, CLEC6A, NEK3, SLC25A29, TAC1, ACBD7, SHROOM2, CBFB, CFAP20DC, DHX36, CCDC39, CLSTN3, NPRL3, ALDH1A3, POLR2D, CLN6, JAK1,
TMEM71, TMEM39A, ONECUT1, ZMIZ2, EPG5, MBNL1, AMBN, FLT3LG, RNASE12, ACP7, ALDH1L1, THOC7, PLXNA1, RWDD2A, WBP2NL, SASS6, TRMT13, AHCTF1, OR56A3, SEMA3F, PDE8A, SPRY4, IGSF5, TRMO, OPALIN,
VAMP5, SPAG5, PCM1, RUMY1, COL16A1, SMARCA2, RCAN2, ARRB2, GPR183, RAD51C, ATP8A1, LRRC61, MRPL46, GRPEL2, TRIM7, RND1, VDR, DSCAM, TSGA10, TAS2R4, WDR75, MFSD2A, IKZF5, RAB33B, CAPZA3,
NETO2, SLC12A5, CCDC97, SLCO4C1, YPEL5, LYRM4, KAT8, POU4F1, UCHL3, PHTF1, OR6K2, GALNT6, SUSD1, LY6G6D, PLB1, MTF2, ZNF558, SLC17A6, USP40, EME1, SFT2D1, BRCA2, IQCB1, AIP, NCDN,
PPARA, POLDIP3, NUP35, FN3K, HEXIM2, TM7SF3, PCDHB11, MECOM, CCDC27, NAP1L5, SCAMP3, PLAC8L1, TRUB1, FAM227B, EXD1, PROM1, ZBTB11, CCP110, ZNF226, LIPK, SSMEM1, HAS2, ASCC3, TRIQK

Low expression (265):
RPA3, CD28, DPEP1, TSPAN31, SEC31B, ZNF608, PWP1, UGT2B10, FABP6, SMYD4, TRIB1, TXNDC2, KRT24, STARD8, AMACR, BCL7C, RAD51AP1, UFSP1, FGFBP3, RBP4, ADAMTS7, CARM1, SDC4, STK4, ADI1,
MRPL57, RBBP8, CLCA1, CNTD1, NDST1, MYOZ1, DERA, PPFIA2, DNASE2, FGD2, KRCC1, SCML4, SDCBP2, TRPC6, TOR1A, SLC68A1, EGFL6, RFC4, NSMCE1, TADA2A, CUZD1, NMU, RBP1, BAZ1A, CAV2,
CRTC2, NEK5, OVCA2, RAB3B, SLC3A2, FNDC3B, TNFSF8, MORN3, MATN1, APOF, EFL1, GSTM5, DHX40, IL12RB2, SI, IL18, ABHD2, DIO3, SLC41A3, TMEM9B, RCC1L, SERPINA10, TMEM185B, SHBG, MAML3,
ANTXR2, ACSL4, CATSPERD, ZNF148, ZNF362, RPAP2, UQCRQ, NRAS, HBEGF, NATD1, SULT1C2, PCDHGA3, NR2C2AP, SLC6A19, RNF167, CFLAR, RETREG1, SPTB, FANCB, SLC25A31, NXNL2, NABP2, FAM171A2, FBP2, RIN2,
TMEM88, HBP1, GPN2, STARD13, DNAJA4, FLJ22184, RBM4B, ZNF800, PPAT, OAS2, PNPLA1, ZNF354A, MBOAT1, HERC6, PROC, GPC6, CHLSN, LCLAT1, BIK, TIPE1, ZBTB39, VWA3B, CAMK1G, RNF224, TMEM247,
DMBT1, TNNC1, VCL, NUF2, BCDIN3D, PAFAH2, FKTN, ISLR, GDF9, EMCN, TNNT2, HEATR6, PRSS23, VWA5B1, GP9, CIMAP1C, NTSR1, C8orf74, ARHGEF5, MSTN, COL22A1, LARP1, ADGRA2, UCP2, CD96,
GCAT, LRRC58, GSTA3, PROZ, CRISPLD1, MCEE, COQ4, MAGT1, TOMM6, EIF2AK1, GGT1, ABRA, FBN1, FAM110D, SCNN1A, TRPV4, RSPO2, ACTN4, BCR, RIMS4, ANXA7, KMO, RBP3, NMT2, ZNF672,
GJA8, MYO5B, SEL1L3, IFIT1B, TLR6, RNPEPL1, COL5A2, DNAL1, TPM3, DTNA, MET, ATP6V0A4, GTF2A1, CLDN6, VRK2, KDM8, APLF, RYR1, NAB1, GATA6, TMEM114, SLIT3, GABRD, CHRNG, GLG1,
LVRN, HSF2, CENPM, B3GALT2, SLC51B, SSC4D, CINP, NAT8, HTR5A, LYZL1, MOB1B, PRRC1, TLE4, CAMP, ZMAT5, HSD3B7, ZNF623, ATP2C2, PTS, TMEM225, AVPR2, GCNT2, ZBTB22, SORBS2, COQ8B,
DCXR, LANCL2, ADH7, IL5RA, ARHGAP22, KCNMB4, FYCO1, GATA4, STEAP1, SLC9B1, RBM39, ATF7IP2, COCH, SEPTIN6, RAB22A, COL7A1, BCL9L, NUAK1, SOCS6, FAHD1, TNFRSF19, DOCK5, PLAC1, PCMTD1, CISD3,
ZPLD1, YAE1, UGT2A3, SPACA1, OR51F2, CSRNP2, NUCB2, LUM, ACVR2A, FHL2, B3GALNT1, MANBAL, ABHD5, FBXL6, FBXO6
